calcium channel activity
Mus musculus, Gene Ontology annotations

Enables the energy-independent facilitated diffusion of a calcium ion through a transmembrane aqueous pore or channel.

Identifier: GO:0005262
Parent terms: is a monoatomic cation channel activity; is a calcium ion transmembrane transporter activity
Child terms with annotated genes: voltage-gated calcium channel activity (43); stretch-activated, monoatomic cation-selective, calcium channel activity (1); store-operated calcium channel activity (12); ligand-gated calcium channel activity (30)
Aspect: molecular function
Evidence codes: IBA biological aspect of ancestor; IDA direct assay; IEA electronic annotation; IGI genetic interaction; IMP mutant phenotype; ISO sequence orthology; ISS sequence or structural similarity; TAS traceable author statement

Genes annotated directly (36):
- Ano9 (anoctamin 9): enables, IDA PMID:29604966; IEA; ISO
- Gpm6a (glycoprotein m6a): enables, ISO; IEA
- Grin1 (glutamate receptor, ionotropic, NMDA1 (zeta 1)): contributes to, ISO | enables, IDA PMID:1374164; IGI with Grin2a PMID:1374164; IDA PMID:1532151
- Grin2a (glutamate receptor, ionotropic, NMDA2A (epsilon 1)): contributes to, IGI with Grin1 PMID:1374164 | enables, IMP PMID:11160454; IMP PMID:14645471
- Grin2b (glutamate receptor, ionotropic, NMDA2B (epsilon 2)): enables, IMP PMID:12816890
- Grin3a (glutamate receptor ionotropic, NMDA3A): enables, IMP PMID:14507892; IDA PMID:9620802
- Grin3b (glutamate receptor, ionotropic, NMDA3B): contributes to, IMP PMID:14602821
- Mcoln1 (mucolipin 1): enables, IDA PMID:17989217; IEA; ISO
- Mcu (mitochondrial calcium uniporter): enables, IDA PMID:21685886; IDA PMID:24212091; ISS; IBA; 2 more
- Panx1 (pannexin 1): enables, ISS; IEA; ISO
- Panx3 (pannexin 3): enables, IDA (occurs in endoplasmic reticulum membrane) PMID:21690309
- Pkd1 (polycystin 1, transient receptor potential channel interacting): contributes to, IEA; ISO | enables, TAS PMID:12007403; IMP PMID:12514735
- Pkd2 (polycystin 2, transient receptor potential cation channel): contributes to, IEA; ISO | enables, TAS PMID:12007403; IDA PMID:12640140; IMP PMID:27760766; IDA PMID:29443690
- Pkd2l1 (polycystic kidney disease 2-like 1): enables, IMP PMID:24336288; IBA
- Ryr1 (ryanodine receptor 1, skeletal muscle): enables, IMP PMID:18003898; IEA
- Ryr2 (ryanodine receptor 2, cardiac): enables, IDA PMID:9628868; IEA
- Sec61a1 (SEC61 translocon subunit alpha 1): enables, ISS; IEA; ISO
- Slc24a2 (solute carrier family 24 (sodium/potassium/calcium exchanger), member 2): enables, IDA (occurs in neuron; occurs in cerebral cortex) PMID:16407245; IBA
- Tmc1 (transmembrane channel-like gene family 1): enables, IMP PMID:23871232; IMP PMID:30138589; IMP PMID:36191207
- Tmc2 (transmembrane channel-like gene family 2): enables, IMP PMID:23871232
- Tmco1 (transmembrane and coiled-coil domains 1): enables, IEA; ISS; IBA; ISO
- Trpa1 (transient receptor potential cation channel, subfamily A, member 1): enables, IDA PMID:12654248; IDA PMID:17588549; IMP PMID:18398506; IEA
- Trpc5 (transient receptor potential cation channel, subfamily C, member 5): enables, IDA PMID:9553080; IEA; ISO
- Trpc6 (transient receptor potential cation channel, subfamily C, member 6): enables, IDA PMID:9368034; IEA; ISO
- Trpc7 (transient receptor potential cation channel, subfamily C, member 7): enables, IDA PMID:10488066; IEA
- Trpm1 (transient receptor potential cation channel, subfamily M, member 1): enables, ISS; IBA; ISO
- Trpm3 (transient receptor potential cation channel, subfamily M, member 3): enables, IDA PMID:15824111; IEA; ISO
- Trpm4 (transient receptor potential cation channel, subfamily M, member 4): enables, IDA PMID:12893253
- Trpm7 (transient receptor potential cation channel, subfamily M, member 7): enables, IDA PMID:16407977; IBA; ISO; IEA
- Trpm8 (transient receptor potential cation channel, subfamily M, member 8): enables, IDA PMID:11893340; IDA PMID:12654248; IDA PMID:17015441; IMP PMID:17538622
- Trpv1 (transient receptor potential cation channel, subfamily V, member 1): enables, IMP PMID:10764638; IDA PMID:15489017; IMP PMID:17767493; IBA; 2 more
- Trpv2 (transient receptor potential cation channel, subfamily V, member 2): enables, IDA PMID:10559903; IDA PMID:11707512; IBA; ISO
- Trpv3 (transient receptor potential cation channel, subfamily V, member 3): enables, ISS; IBA; IEA; ISO
- Trpv4 (transient receptor potential cation channel, subfamily V, member 4): enables, IDA PMID:11025659; IDA PMID:11094154; IDA PMID:12538589; IDA PMID:14517216; 6 more
- Trpv5 (transient receptor potential cation channel, subfamily V, member 5): enables, IMP PMID:12574114; IDA PMID:15665527; IEA; IBA; 1 more
- Trpv6 (transient receptor potential cation channel, subfamily V, member 6): enables, IDA PMID:12077127; IMP PMID:12574114; IEA; IBA; 1 more

Genes annotated directly: enables, IEA; ISO (6):
- Cacna1d (calcium channel, voltage-dependent, L type, alpha 1D subunit)
- Orai1 (ORAI calcium release-activated calcium modulator 1)
- Psen1 (presenilin 1)
- Tpcn2 (two pore segment channel 2)
- Trpc3 (transient receptor potential cation channel, subfamily C, member 3)
- Trpc4 (transient receptor potential cation channel, subfamily C, member 4)

Genes annotated directly: enables, IEA (7):
- Itpr3 (inositol 1,4,5-triphosphate receptor 3)
- Trpc1 (transient receptor potential cation channel, subfamily C, member 1)
- Trpc2 (transient receptor potential cation channel, subfamily C, member 2)
- Itpr1 (inositol 1,4,5-trisphosphate receptor 1)
- Ryr3 (ryanodine receptor 3)
- Tmem37 (transmembrane protein 37)
- Itpr2 (inositol 1,4,5-triphosphate receptor 2)

Genes annotated directly: enables, IBA (16):
- Slc24a5 (solute carrier family 24, member 5)
- Slc24a3 (solute carrier family 24 (sodium/potassium/calcium exchanger), member 3)
- Pkd1l2 (polycystic kidney disease 1 like 2)
- Pkd1l3 (polycystic kidney disease 1 like 3)
- Pkd1l1 (polycystic kidney disease 1 like 1)
- Pkd2l2 (polycystic kidney disease 2-like 2)
- Tmbim4 (transmembrane BAX inhibitor motif containing 4)
- Faim2 (Fas apoptotic inhibitory molecule 2)
- Trpm6 (transient receptor potential cation channel, subfamily M, member 6)
- Tmbim6 (transmembrane BAX inhibitor motif containing 6)
- Grina (glutamate receptor, ionotropic, N-methyl D-aspartate-associated protein 1 (glutamate binding))
- Pkdrej (polycystin (PKD) family receptor for egg jelly)
- Slc24a1 (solute carrier family 24 (sodium/potassium/calcium exchanger), member 1)
- Ghitm (growth hormone inducible transmembrane protein)
- Tmbim1 (transmembrane BAX inhibitor motif containing 1)
- Slc24a4 (solute carrier family 24 (sodium/potassium/calcium exchanger), member 4)

Further genes annotated to more specific terms (55):
Htr1b, Tspoap1, Ncs1, Catsper4, Calhm1, Cacnb4, Cachd1, Cacna1g, Stim1, Cacna2d4, Grik2, Cacna1a, Cacng5, P2rx4, Asic3, Cacna2d2, Cacna1h, Cacnb1, Catsper2, Mcoln2, Oprm1, Catsper1, Cacna2d3, Cacna1c, Trpm2,
Orai3, Cacna1s, Catsper3, Grin2d, Cacna1e, Grik3, Cacna2d1, Cacng1, Cacng4, Grm7, Grik1, Gria2, Cacng2, Cacna1b, Cacnb2, Tpcn1, Stim2, Orai2, Rimbp2, Cacnb3, Cacng7, Cacng3, Bnip1, Gria1, Cacna1i,
Cacng8, Gria3, P2rx1, Mcoln3, Cacna1f
